Organism: Caenorhabditis elegans
Source: WormCat

Genes (8):
- immp-1 (Peptidase S26 domain-containing protein)
- immp-2 (Mitochondrial inner membrane protease subunit 2;Peptidase S26 domain-containing protein)
- lonp-1 (Lon protease homolog, mitochondrial)
- mppa-1 (Mitochondrial-processing peptidase subunit alpha)
- mppb-1 (Mitochondrial-processing peptidase subunit beta)
- ucr-1 (Cytochrome b-c1 complex subunit 1, mitochondrial;Peptidase M16 C-terminal domain-containing protein)
- Y67H2A.7 (Peptidase M3A/M3B catalytic domain-containing protein)
- ymel-1 (ATP-dependent zinc metalloprotease YME1 homolog)

Category: Metabolism: mitochondria: protease
